Organism: Homo sapiens
Source: Harmonizome dataset COMPARTMENTS Text-mining Protein Localization Evidence Scores
Set type: cellular component
Association: protein-cellular component associations from automated text-mining of biomedical literature
Measurement: association by text-mining

Genes (1286):
ACP3, CTSD, GUSB, CTSB, CTSS, LAMP1, GBA1, CTSL, GLB1, GAA, LAMP2, M6PR, IDUA, NPC1, GLA, ARSA, HEXA, IGF2R, BECN1, SMPD1, MPO, HEXB, LYZ, CTSA, ARSH,
IDS, CD63, NPC2, PSAP, FTH1, CTSH, FTL, ALB, ATG5, ACP2, NAGLU, MCOLN1, CTSG, HEXD, TPP1, TF, CLN3, ALPG, ALPP, ALPL, MTOR, PPT1, CTSC, ATG7, ARSB,
SGSH, DNAH8, EEA1, INS, AGA, CTSK, ATP12A, ATP4A, TFRC, CHIT1, SQSTM1, CBL, MAP1LC3B, GALNS, GALC, GM2A, DPP7, MAN2B1, TFEB, PGRMC1, NT5E, NAGA, CD4, ELANE, EGFR,
CAT, PRF1, CTNS, MRC1, LAP3, ASAH1, ATP13A2, PIK3C3, SLC17A5, CLN5, TG, LDLR, ATG12, DNASE2, CLN6, LRP2, LTF, MAP4, LYST, MANBA, CST4, ULK1, PRTN3, MAPT, TPCN2,
NEU1, CASP3, LGMN, CTSE, GNPTAB, CST3, IGF2, HLA-DMA, CD68, TLR9, HLA-B, HPS1, MAP2, LIPA, APOE, IFI30, HGS, PRKN, GGT1, CSTB, RAB27A, GNPTG, AKT1, CMA1, NEDD4,
SORT1, DECR1, REN, CLN8, TNF, SOD2, SKAP2, CD1D, CHN2, NAGPA, C5AR1, NEU3, CARD17P, UGCG, ENGASE, TYR, SYT7, BLOC1S6, FCGRT, LAMP3, GZMB, G6PC1, GANC, GABARAP, PLA2G1B,
NLRP3, SCARB2, TPCN1, CTSZ, PTH, HPS4, OSTM1, PCSK9, GCG, SLC11A1, PRNP, APP, CEL, PLA2G15, RAB5A, CTRL, VAMP8, TSG101, LRRK2, CUBN, SELP, GBA2, BNIP3, GABARAPL1, ATP6V0A1,
ARSL, ATG16L1, SNX1, CTSV, NDUFAB1, CST6, CSTA, PRCP, STAM, ATG4B, ARSD, LCT, UVRAG, GNLY, UNC93B1, FBXO32, MFSD8, CLCN7, USP8, TP53, HSPA4, IL1B, TGOLN2, HSPA8, TYRP1,
HPS3, NSF, TLR7, UNC13D, VPS33A, STX7, NEU2, APOL1, RILP, LAPTM5, ERBB2, AP3B1, EDA, GNS, SNCA, ITGAM, NEDD4L, HYAL2, ANPEP, CD79A, ABCB9, BAX, POMC, CSN1S1, CAST,
GGA3, ATG3, CPB1, FASLG, KNG1, HPS5, VPS35, SERPINB1, VPS4A, TMEM106B, FUCA2, RAB34, CD164, GZMA, CFTR, TLR4, MDH1, INSR, SLC11A2, LAPTM4B, SERPINA1, HGSNAT, CHMP2B, VPS16, TCN2,
DRAM1, G6PD, GOT1, MDH2, PRL, CANX, DPP4, RNASEH2A, IGF1, CCL18, DTNBP1, RB1CC1, IDE, CAV1, ATG14, SCARB1, FUCA1, RAB38, HTT, PLG, AZU1, APOB, VTI1B, B2M, HPR,
MGAT4C, FN1, GOT2, MGAM, SUMF1, CSF2, CD209, BPI, PIK3R4, ABCA1, CD44, STX8, PYGB, RUBCN, PYGL, IL6, IL2, PYGM, BLOC1S5, CD86, ANXA5, HPSE, NAAA, ETFA, STX17,
BANF1, CD1B, WIPI1, FOXO3, SRC, ASGR2, GJA1, ASGR1, ATG101, PIKFYVE, CPA6, NEU4, CST7, CASP8, LPO, BLOC1S3, FURIN, RRAGC, RHEB, RAB32, STX6, ATP11A, GGH, TLR3, ATG10,
NBR1, VPS39, NGF, CD40, HSP90AA1, PSEN1, CTSF, GSTA3, CP, GSTA4, GSTA2, HYAL1, GSTA1, SLC29A3, PI3, HLA-DRB1, CYLD, ACE, ESR1, GPX1, GJB6, LPL, GPX4, PPBP, PKM,
P4HTM, ARSG, ICAM1, RAB7A, NOTCH1, ACHE, VPS41, GPX5, MAN2C1, MME, CXCR4, FUT3, BACE1, DPAGT1, RAB27B, SNX2, FIG4, ABCA2, GSR, CHMP3, CD1C, SIAE, TLR2, PCLAF, CNPY3,
STS, CD34, HPS6, HP, CCK, HMGB1, LMBRD1, PKLR, EPX, ATP7A, STAM2, SNF8, VPS36, FLOT1, SH3KBP1, VAMP7, VPS18, CALCOCO2, APOA1, TGFB1, MRC2, CAPN2, CHMP4B, OPTN, TBPL1,
MYD88, CALM3, HDAC6, CALM2, CALM1, STX4, SCPEP1, MOGS, SMPD2, EPS15, SYK, RRAGB, VAMP3, HRAS, ARRB1, SRGN, FBP1, CD163, ATG4C, BCHE, GGA1, CEACAM8, ENPEP, SNX17, CBLIF,
CD1E, PCYOX1, CHMP4A, CHID1, AQP2, TAT, ARF6, CALCA, SERPINE2, BST2, TNFSF10, SNAPIN, MBP, SERPINB13, CLC, GRN, AMBP, TIA1, MGAT5, HAMP, VPS29, CD36, VPS28, MAN2B2, LPA,
PMEL, ATG13, ATG4D, PF4, PLAU, SST, VAC14, AOAH, SNAP23, LIPF, ACP5, CST2, DCT, F2RL1, SORL1, C3, SPAM1, ESX1, ANXA7, VPS33B, TMEM192, GAST, TOM1, BLOC1S1, MARCHF8,
VCP, TLR8, GAPDH, RPTOR, CD40LG, ABCB1, AP1M2, RAB22A, VPS25, MYLIP, JUN, MAP1LC3A, ADRB2, ATP6V0D2, ABCG2, CD74, AMBRA1, MTR, YKT6, CES1, BCKDHA, HAVCR1, RAB1A, UBE2K, SI,
FCGR2A, UBE2S, CHMP6, TPSD1, ATP7B, RAB29, ARRB2, CORO1A, RAB11A, IL1A, CLCN6, ENTPD4, CDKN2A, HMGCR, RAB12, STAT3, GRB2, NCSTN, GLTP, CLCN3, RNPEP, GGA2, CALR, ARL8B, ITGA2B,
LGALS3, SCP2, HSPA1B, UBE2H, BCL2L1, SLC15A4, GPRASP1, RPS6KB1, DRAM2, IRGM, DCTN1, ANXA4, RNF115, IFNAR1, ERBB3, LCK, CD83, PLAT, LDHA, AP2M1, RET, HLA-C, VPS11, TSPO, GHR,
APEH, CREG1, WASH7P, PPT2, NPPA, RAB5B, WASH6P, JAK2, WASHC1, LITAF, RAB1B, GABARAPL2, PIK3C2A, IFNA1, PTEN, TREH, HCK, PTGDS, CASP9, ARF1, CLCN5, SLC40A1, RAP2B, STBD1, CD3G,
MCOLN2, ENTPD5, CYB5A, CEBPE, CD80, UBB, MIR4315-2, MIR4315-1, CDH1, TYRO3, VWF, CPA3, HSP90B1, CYP2E1, KRT83, CD38, SNCB, UBQLN2, CXCL8, DENND3, NHERF1, NPS, GANAB, OGA, PRLR,
CTBS, FCGR1A, MET, RPS27A, BHMT, VIPAS39, ODC1, EPGN, NGFR, CXCL12, CSF3R, CAMP, TMEM9B, IGKV3-20, ABCA4, EFNA5, VPS4B, F2, MSTN, NCAM1, KIR2DL3, AIFM1, GP1BA, GNRH1, ALDOC,
UBC, RNASE1, OCRL, HSPA1A, RAB21, NLRC4, MMUT, LDHAL6A, GGT2P, VEGFA, LARS1, STAMBP, TSKU, PLIN3, EIF4EBP1, GCNT1, CD9, LAMTOR4, MAP1A, SAR1A, CEP104, ARF3, PREP, NPEPPS, MMP9,
LAMP5, MBTPS1, RHO, SCAMP3, DHFR, CR1, IDH2, CLDN16, PNLIP, ATP6V0A2, IL2RA, GPNMB, PARP1, ANXA6, MTM1, FOS, P2RX7, SLC30A4, ATP6V0C, ENO2, SYTL5, UBXN6, SLC36A4, SERPINA4, SLC30A1,
SAA1, GCNT4, CST1, GNE, HSPBP1, HSD3B1, B3GAT1, ZKSCAN3, CCL3, RAB8A, HFE, MCOLN3, NDFIP2, IFITM3, EVA1A, PTCH1, CD19, EDN1, CTSO, AMELX, WDFY3, UGT1A1, AFP, S100A9, AMELY,
RNF19B, ASPG, MEFV, ATP6AP1, FGFR2, MAPK3, BLOC1S4, CPQ, BCL2, CCL2, UGT1A7, FGF2, AVP, ICAM3, NPRL2, UGT1A10, UGT1A4, UGT1A8, UGT1A5, NCOA4, PLEKHM2, CYP2B6, SIRT1, ITCH, STX3,
SYT2, CD82, IL4, STXBP2, RAC3, UGT1A9, KLK8, SYP, AGT, TCIRG1, ALDOB, PLD1, SNX31, RAC1, HMOX1, MLPH, NECAB2, PFKM, ANXA2, GP2, TCN1, MB, DEFA3, HLA-DPB1, MUC1,
UGT1A3, FUT4, SLC34A1, GSTM2, PRSS1, ATP6AP2, GPR143, STAB1, SIDT2, DNTT, SLC30A2, TTR, RRAGD, ITGAL, NBEA, CYB5R4, CCR5, CD276, GCNT2, RAC2, DNASE2B, TARDBP, OGT, KLKB1, SPPL3,
KIR2DL1, ST8SIA2, FGF1, THY1, OCA2, MGRN1, MARCHF1, RAB9A, AP1AR, ATG4A, RAB31, POLL, VPS26A, BCR, NCR1, FAAH, GLIS2, SLC15A3, CLIC3, AVPR2, SCGB1D1, LRP8, MARCHF4, DAO, CCR7,
PRDX6, OSBPL5, NQO1, LCN2, LAMTOR2, SERPINC1, RAB2A, SNX27, CYB5R2, P4HB, PLAAT1, HLA-E, RNF126, VLDLR, CDC42, PIGA, BBS1, ARMC9, OSBP, GLMP, NHLRC1, SELE, MITF, EPM2A, CD69,
SLC36A2, EPOR, ALDOA, CYB5R5, DCD, SEBOX, TNFRSF1A, SLC9A6, WDR48, CLU, CD33, FYN, PDCD6IP, B4GALNT1, CTLA4, SLC5A7, CYB5R1, VPS13B, ATP6V1B2, CD59, MREG, TMPRSS15, NGLY1, SPPL2A, MT2A,
GOPC, GFAP, PLD2, UBR4, RICTOR, EIF2AK3, BAG3, ACE2, ALPI, ANXA1, GPI, ERBB4, EIF2S1, RNASET2, VPS8, LDHB, IRF7, PMM2, CPD, SNCAIP, SREBF2, MAPK1, STX11, RNF167, MYO5A,
HOOK1, IAPP, RIPK1, ADA, FYCO1, RNF31, MAPK14, FZD1, BBC3, SLC35D3, CNR1, CXCR2, TGFBI, DNM2, PRKAG2, BNIP3L, ZFYVE1, KLRK1, F3, NPL, TAC1, GNA15, RIGI, AIM2, WNK4,
RAB20, KIF5B, SNX6, COG7, TAP1, SFTPB, AR, ABCA3, NLE1, GNA11, SPPL2B, MINPP1, CPA4, ARSK, SLC39A7, ZSWIM5, C1QTNF8, NPR1, SLC36A3, CPE, CBLN1, EZR, UBD, FLOT2, IGKV1-17,
ERVW-1, SLC2A1, OPRM1, SNX25, HOOK3, VIP, TDO2, RPE65, VPS45, PLP1, TECPR1, CCL21, YIPF1, GSTM1, PLEKHF2, NPC1L1, GOLPH3, MELTF, TRAF6, MARCHF2, NBEAL1, CA2, CSF3, TMEM131L, NDUFB11,
ULK2, RPS6, KRAS, LGALS7, DYM, SHPK, HMGA2, SNX3, IGLV1-51, QSER1, GRP, ARSJ, CBLC, RAB25, APLP2, FOXO1, SDC2, BCL2L11, MGAT1, PEPD, MMP2, TRAF7, HBA2, LY96, TREX1,
CD5, RER1, UBE3A, NDUFA5, RABEP1, PMP22, VAMP2, ABCB6, ARRDC3, CSH1, SLC17A9, DNM1L, HSPD1, MMP12, P2RY13, F2R, ASAH2, IFT122, CNTN3, RAB33B, PSEN2, SMPD3, CAMKK2, TIAL1, LATS1,
ZFYVE26, NSMAF, DCTN2, APOD, CXCL2, TPD52, LYG2, GUCY2C, CCZ1B, CCZ1, GAK, NOS2, FCGR3A, EDEM1, CAV2, DEFA4, FXYD1, ZNF85, PPA2, AQR, DAPK2, ACOD1, PNN, EPG5, MORN2,
SERPINA13P, IRF2BP1, SPNS1, RAB24, COMTD1, LMX1B, RNF185, DRG1, CLEC3B, ANXA11, REG3G, PTBP2, SLC25A30, SYTL1, VMP1, IFIT5, CD177, IL3, CLEC16A, TPSAB1, EI24, LBP, CERK, CARD9, SCRG1,
RBBP9, NCBP1, CD226, MAP2K2, SLC4A1AP, PPP2R2B, CAPN7, NRDC, BOC, ALOX5AP, CPNE1, WDR83, SLPI, EXOC2, IL11, VAMP5, IRX2-DT, CEACAM6, SERPINB4, RBKS, PPARGC1B, LILRA1, GZMM, TPSG1, HDC,
MAVS, ST8SIA1, FGR, C7, CELA1, GZMK, MALL, PIGB, ATG9A, CBLN2, IL5, PTPN6, B3GNT3, NCF2, SLC49A4, CXCR1, KCNB1, WNK2, CDKL3, RBP3, RAPGEF3, KLRC1, BEAN1, TLR1, YJU2B,
ABCA5, CFD, TLR6, KLRD1, PHB2, CC2D1A, FPR1, SUPT20H, DNAJC13, DOCK8, HLA-A, LPAR4, STX2, TMEM127, CPA2, PIP5K1A, KIF25, RNF19A, UCKL1, CBLN4, ALS2, TANC1, ITGAE, CSNK1A1, LILRB1,
MTMR2, NEK4, CBLN3, TBC1D15, CDX1, BLVRB, SERPINB9, KLRC2, CORO1C, AHRR, CPA1, CD244, PLA2G5, NVL, SCAMP1, B4GALNT2, VARS1, CXCR3, EGOT, MTO1, B4GALT7, REEP5, SBF2, SVIL, RAB4B,
ZC3HAV1, HPD, C1QTNF5, CD27, CD8A, SCG3, EOMES, ETV3, KIR3DL2, PIP4K2A, FANCL, H3C2, H3C7, H3C8, H3C4, H3C12, H3C11, EPB41, CRYBA1, C19orf48P, STOM, KSR1, CCL5, ZC3H12A, BNIP1,
CD58, SGMS1, XPNPEP1, AMPD2, KCNJ13, HDAC10, OSTC, SCARF1, CERS1, BAMBI, DIRAS3, TPT1, PFN4, KIF21A, CD200, USP9X, PANX2, TP53INP1, PFN2, AGO2, DUT, GPR55, STXBP3, RAB5C, KRT9,
UBE2N, H3C6, TICAM1, H3C3, H3C10, PFN1, AKAP13, CXCL11, COMMD1, PLOD1, SEC31A, GRID2, TIMD4, RHOB, TMPRSS13, CCL17, PPP1R8, EXOC3, PDE6D, H3C1, DGKD, CRHBP, SYCN, KLK1, UMPS,
APOA4, PGM1, TSLP, GZMH, PITPNM1, HTRA1, CMAS, UTY, SPTLC2, ITK, CX3CL1, LXN, NPPB, GNPDA1, ACIN1, MRPS7, LGALS8, MAGI2, VPS72, CHM, PRDM1, KDELR1, DCLK3, ICAM2, CFP,
PCDH11Y, RPS6KB2, B4GALT3, B4GALT2, MIR210, PTPRA, UNC13B, KIF20A, ABCC4, PTAFR, PCDH11X, SLC20A2, MT3, CA3, PTPRB, USE1, NPRL3, VSX1, DMPK, HNRNPM, YBX3, DHX9, TGM2, GRAP2, PSMB4,
RALA, MON1A, CLEC7A, TRPM3, PCBP1, ROCK1, PPP1R9B, IL22, MAF, CD55, ANTXR2

Gene set: lytic vacuole
A vacuole that is maintained at an acidic pH and which contains degradative enzymes, including a wide variety of acid hydrolases. (Gene Ontology, GO_0000323)
